# cellular response to acidic pH

Organism: Candida tropicalis MYA-3404
Source: Gene Ontology annotations
Aspect: biological process
Evidence codes: IEA electronic annotation

Any process that results in a change in state or activity of a cell (in terms of movement, secretion, enzyme production, gene expression, etc.) as a result of a pH stimulus with pH < 7. pH is a measure of the acidity or basicity of an aqueous solution.

Genes annotated directly: acts upstream of or within, IEA (4):
CRZ1, CRZ2, CUP2, RGD1

Identifier: GO:0071468
Parent terms: is a response to acidic pH; is a cellular response to pH
